# 2022-03-02 00:00:00

Organism: Homo sapiens
Source: miEAA, miRTarBase mature

microRNAs (23):
hsa-miR-412-3p hsa-miR-345-3p hsa-miR-155-5p hsa-miR-548z hsa-miR-548h-3p hsa-miR-548d-3p hsa-miR-1236-3p hsa-miR-6732-3p hsa-miR-4793-5p hsa-miR-6754-3p hsa-miR-26b-5p hsa-miR-377-3p hsa-miR-148b-3p hsa-miR-513b-3p hsa-miR-548as-3p hsa-miR-5196-3p hsa-miR-877-3p hsa-miR-6837-3p hsa-miR-141-5p hsa-miR-548ac hsa-miR-548bb-3p hsa-miR-6881-3p hsa-miR-6768-5p
